Gene set: negative regulation of cell death
Species: Homo sapiens
Database: Harmonizome dataset GO Biological Process Annotations 2015
Description: Any process that decreases the rate or frequency of cell death. Cell death is the specific activation or halting of processes within a cell so that its vital functions markedly cease, rather than simply deteriorating gradually over time, which culminates in cell death. (Gene Ontology, GO_0060548)
Link: http://amigo.geneontology.org/amigo/term/GO:0060548
Set type: biological process

Genes (844):
PSMD12, TGFB3, UBE2B, CAPN3, NPAS2, IL24, HMGB2, ADNP2, SERPINF1, HMGA2, TXN, ZC3HC1, PRAMEF15, DDX3X, PSEN2, SYNGAP1, HIGD1A, WNT11, RHBDD1, DDIAS, TLE1, GABRA5, MPV17L, PELI3, IL19,
CTH, MYDGF, MSX1, POR, PSMC4, SUPV3L1, IL1RN, BAG5, PCID2, ARNT2, CFLAR, PSME4, HSPA9, NTSR1, PSME3, HEY2, STAMBP, TOX3, PRAMEF17, BAG1, LEF1, CLU, KDM2B, SFN, PLK3,
MAPK7, CCN3, SEMA4D, CFL1, FOXC2, LIG4, BCL6, HNF1B, KANK2, ZFAND6, CLN8, API5, PSME1, ERBB3, DFFA, NFE2L2, ANGPT1, AMBRA1, TP73, GATA6, WNT9A, ACVR1, CREB3L1, RIPK1, SIX1,
NDNF, GPR37, APOH, TP63, CTNNA1, CHST11, CLN3, PSMA6, TMBIM1, SMAD3, CRHR1, TEK, SOD1, PSMC2, IRF7, VNN1, JAK2, PRKAA2, GOLPH3, EIF2AK2, PALB2, PA2G4, YAP1, RPS6KB1, PAK5,
VIL1, MSH2, HSP90B1, VPS4B, PRKAA1, IL6ST, SLC25A4, PSMG2, CDK1, ITGA5, TMBIM4, EIF2AK3, ATG7, SCT, AGAP2, NRAS, BTG2, KLF4, NTRK1, TAX1BP1, IVNS1ABP, RAF1, RB1CC1, MAP4K4, SOCS3,
MICAL1, UNG, HTRA2, JUN, PSMD3, BCL2, PPIF, AAMDC, CLEC5A, PSMA5, SORL1, APBB2, MERTK, ING2, REL, GRINA, INSL3, PRKN, ANXA4, NGF, PRKCH, RPS6KA3, EGR3, SIRT1, CSF3,
GABRB2, MAD2L1, SLC35F6, TBX3, PSMF1, HMOX1, ARAF, NTRK2, CHMP4B, TMEM109, KRT18, PLAUR, PSMA2, MSX2, MEF2C, TGFBR1, JAK3, FGF2, CX3CR1, NPC1, GRIN1, NOL3, MYD88, WNT16, PCGF2,
EPO, ZNF268, CASP8, FAIM2, NME5, FGF8, MECP2, ANXA5, ISL1, GPAM, RIPK2, PDE3A, BAG6, DAB2, PSMB4, PINK1, GPRASP3, SRC, CPEB4, PYCR1, STAT3, CTSH, IL4, PSMC1, PIK3CA,
GLI3, AZU1, TWIST2, CIAPIN1, IER3, PRAME, PSMD11, DUSP1, MYOCD, DCPS, CHMP4A, BRCA1, NCKAP1L, BCL2L2, MYC, ALOX12, PRDX3, BMF, ATOH1, CDK5, SOX11, SCRT2, CD27, ELL3, ITGA6,
PRKCD, PSMD14, ARHGDIA, EDNRB, SIX4, HGF, MALT1, BDNF, AHI1, PDCD10, STK40, FLT4, ZNF385A, SETX, PROP1, PRAMEF2, NCK1, SERPINB9, NFKBIA, BIRC8, NAA38, PRAMEF6, GRK1, ILK, ADORA1,
KLHL20, ICAM1, BMP5, PAX7, PAX2, BFAR, PSMB1, ATAD3A, SCG2, CCR7, CRYAB, ABL2, MAP2K5, CITED2, PSMB6, ANXA1, PSMB10, MUC1, LILRB1, HAND2, INSL6, TNFRSF6B, RNF34, TWIST1, TAF9,
IRAK1, FGF10, PACRG, NR2E1, DNAJA3, YBX3, PTK2, DNAJC5, TRAP1, TFAP2A, TFAP2B, ZMYND11, BIRC3, HRAS, HTR2B, ADAMTS20, IGF1, GCLC, GREM1, RXFP2, SLC46A2, PSMC6, URI1, MADD, TRIM32,
TRAF6, CCL19, SERPINE1, TP53, ARRB1, IFI6, COL2A1, EGFR, PSMA3, GSTP1, TEX11, PSMB3, PLCG2, LTK, SQSTM1, NANOS3, CACNA1A, ADCYAP1, CD44, BNIP1, LIMS2, OXR1, FADD, CXCR2, PPARD,
MED1, TNFSF18, OGG1, TNFRSF18, LGALS3, EGR1, DHCR24, GPX1, INS, PDGFRB, WT1, SMO, FGB, PRDX5, ACAA2, ACKR3, GNRH1, ABL1, LRP6, BLM, SPHK1, PARP16, FAIM, SIAH2, EDNRA,
MT3, MAEA, RAG1, TTPA, TERT, PSMB8, ALB, FZD3, SNCA, TBX1, CTNNB1, NAA35, DRAXIN, FOXO1, KDM1A, RASA1, CRLF1, MAP3K7, GFRAL, FGG, WFS1, STRADB, HSH2D, IFIT3, FOXP1,
PEA15, NKX2-6, ITGAV, RBCK1, FGF4, GRIK2, THOC6, FAS, IL2RB, MDK, PRAMEF16, BMP7, TNFAIP3, CEACAM5, CITED1, IKBKG, PPT1, GDNF, RACK1, CD34, HMGN5, CXCL12, CCN1, CNTFR, POU4F1,
NAA15, GAS6, PRAMEF1, BCL3, ADCYAP1R1, KIF14, MRTFA, CD40LG, SLC25A5, HSP90AB1, PAFAH2, FLNA, PRKDC, MNAT1, AREL1, ATF5, KDR, ADAM8, TNFRSF1A, CIB1, NONO, FYN, PROKR1, CIDEA, MPO,
NR4A3, MDM2, RARG, PSMD10, LRRK2, PIP, PIK3CG, XBP1, PSMA4, FCER1G, PRKCA, SFRP1, PCNT, NUAK2, GCLM, PIK3R1, NES, CDKN1A, PTRH2, WNT7A, BDKRB2, SH3RF1, PIM3, HMGCR, NUP62,
NAT8B, STAT5B, DUS2, RRM2B, EDN1, DAPK1, AIF1, BNIP2, SOX4, PRKD1, SLC40A1, CCL21, PRKCQ, BECN1, TSC22D3, CHD8, GSK3B, PTGFR, OPA1, UCN, ELAPOR1, EYA1, PIDD1, PTEN, BARHL1,
CFDP1, IKBKB, RPS27A, SNAI2, IGF1R, PHIP, NKX3-2, RORC, BTC, PSMC3, SRSF6, TMF1, TRIAP1, MAPK8, SRGAP2, SLC25A27, APIP, HCK, MIEN1, PSMB9, PRAMEF22, CEBPB, FIGNL1, DAD1, FGA,
CCN5, STIL, RARA, SOD2, PRKCZ, IL7, SOX9, PRKCI, ITGB1, NAT8, LAMTOR5, LHX3, HERPUD1, GRK5, BTBD10, BIRC7, TSC22D1, NOTCH1, AATF, GDF5, PSME2, USP47, ATP7A, BAG3, UBE2V2,
CD74, NEUROD1, GPR37L1, NDUFA13, NOG, NOS3, SMAD6, HIF1A, HIPK3, PROC, PDK4, STAT5A, HIGD2A, TOPORS, NEFL, PRELID1, SLC9A1, CORO1A, CSF2, PF4, PAX8, MAEL, HSPD1, TRAF2, HPN,
TMBIM6, CTTN, MNT, CDKN2D, HTATIP2, GABRB3, NOC2L, HSPB1, FCMR, TYRO3, BCL2A1, NR4A2, CRH, CRIPTO, CCL5, SOX8, NAA16, MTDH, AVP, AMIGO2, PAK2, PLAC8, TMEM161A, PSMD5, NPM1,
NTRK3, PRNP, AQP1, PSMB11, HDAC3, PSMB7, STAR, PSEN1, PDX1, CBX4, PRDX2, TNF, ASCL1, PAX4, AIPL1, ANGPT4, DLX1, NFKB1, CBL, BAX, PIM2, MIF, CCAR2, TNFRSF10D, ADA,
KRAS, PLK1, PGAP2, CREB3, FABP1, IL6, ITCH, ALKBH1, MMP9, IL13, TNIP2, PSMD6, PSMA7, RARB, SMAD1, GAS1, IHH, PPARA, CHMP2A, WNK3, BAG4, PSMD8, PDPK1, SNCB, DOCK8,
SON, AR, PSMD4, UNC5B, LHX4, PSMB2, FOXB1, ARHGAP10, XRCC4, NPY5R, IL10, ARHGEF2, G2E3, LMNA, LGMN, HDAC1, TEAD2, BNIP3, IL1A, AARS1, FHL2, SET, MCL1, FOXC1, RAMP2,
NRP1, CAST, ERCC5, LTF, NGFR, MAPK8IP1, CASP3, GATA1, GCM2, UBB, CSNK2A1, TCF7L2, MET, FMN2, EGR2, ARF4, HIPK2, SOCS2, SNAI1, VHL, ARRB2, CCN4, ADNP, LEP, DPEP1,
KRIT1, AURKA, GATA3, DHRS2, LRP1, FFAR4, SERPINB2, VDAC2, PARL, ZPR1, CAT, GPI, WNT5A, ID1, SPHK2, INTS1, PARK7, STXBP1, PSMD7, PTK2B, CD38, PRLR, NTF3, PSMD1, PSMC5,
SIN3A, PSMA8, BNIP3L, PSMD13, HYOU1, MEIS3, BIRC2, UBC, NDUFS3, IDO1, RNF7, SCX, CCN6, TPT1, KIT, SEMA5A, WNT4, IRS2, FXN, ZFPM2, RRN3, PSMA1, COMP, IL1B, EGR4,
SFRP2, YWHAZ, NOD2, NAIP, ATG5, BIRC5, PLK2, SPRY2, NLE1, BIRC6, IL31RA, ATF4, POU3F3, DNAJC3, RPS6, PSMD2, CCNG1, PRKCG, TIMP1, KITLG, TNFSF14, RPS3A, GHRL, NKX2-5, UCP2,
LIMS1, TNFAIP8, PROK2, PPARGC1A, F2R, SMAD4, XIAP, CAV1, MGMT, VEGFA, ZNF16, DDAH2, SYCP2, CNTF, IGBP1, CCN2, AURKB, BCL2L1, XRCC2, PM20D1, KIFAP3, CX3CL1, TFAP2D, DDB1, ROCK1,
NIBAN2, SHH, ASIC2, CDKN1B, CAMK1D, MDM4, SYVN1, ST20, PSMD9, GLO1, CARD14, BCL2L10, AGT, POU3F4, ITSN1, SELENOS, BARD1, FNIP1, MYO18A, CLCF1, RFFL, C5AR1, PKHD1, AVEN, CD59,
RPS6KA1, SGMS1, TGFA, APOE, NTF4, CACYBP, PSMB5, HTT, MECOM, BCL2L12, THBS1, BAD, NOTCH2, BRAF, PIM1, SOX10, TXNDC5, CCL2, BMP4, UBA52, OSR1, BCL11B, FKBP8, RELA, IL11,
GCG, NRBP2, HDAC2, AKT1, ADAR, BCL10, DNAJB6, VIP, CHL1, ACTC1, NLRC4, AXL, SERPINB13, IL2, ASNS, DNAJA1, HSPA5, TAF9B, ANGPTL4
